Organism: Drosophila melanogaster
Source: Gene Ontology annotations
Aspect: molecular function
Evidence codes: IDA direct assay

Genes annotated directly (1):
- aralar1 (aralar1): enables, IDA (part of malate-aspartate shuttle; occurs in mitochondrial inner membrane) PMID:33497735

GO term: aspartate:glutamate, proton antiporter activity
Enables the transfer of a solute or solutes from one side of a membrane to the other according to the reaction: H+(out) + L-aspartate(in) + L-glutamate(out) = H+(in) + L-aspartate(out) + L-glutamate(in).
Identifier: GO:0000515
Parent terms: is a L-aspartate transmembrane transporter activity; is a L-glutamate:proton antiporter activity
